Organism: Mus musculus
Source: MSigDB 2026.2.Mm, GO biological process

Members (5):
- Map4 (microtubule-associated protein 4)
- Dnai7 (dynein axonemal intermediate chain 7)
- Cfap52 (cilia and flagella associated protein 52)
- Pafah1b1 (platelet-activating factor acetylhydrolase, isoform 1b, subunit 1)
- Spag16 (sperm associated antigen 16)

Set: GOBP_MICROTUBULE_SLIDING
microtubule sliding
Exact source: GO:0051012
